Transcription factor: ZNF639 (zinc finger protein 639)
Species: Homo sapiens
Database: ChEA3 tissue library, breast
Content: genes co-expressed with the factor in samples of this tissue

Co-expressed genes (300):
ZNF850 MTO1 C17orf75 ZNF619 FCF1 WDR17 HAUS3 DDX25 METTL2B MGAT4C SLC26A8 MEIOC DBR1 RAD51D CA5A ZNF766 DNAL1 ZNF891 ZNF765 ZNF563 GEMIN6 PACRGL ABRAXAS1 ABHD18 ACBD7
ZNF440 ZNF283 MPLKIP ZNF674 TMEM192 TYW5 PTCD2 ZNHIT3 THAP6 CHAF1B NANOG CHRNA5 PAPOLG LLPH CHST6 ZNF383 RPS6KA5 TPTE2P2 ATP6V0A2 ZNF726 PIGP LYRM4 HAUS2 SAG ZNF566
MRE11 B3GALNT2 COA7 RPP14 CRPPA ZKSCAN3 ESCO2 DLEU1 NKAP SCAI SLC35E3 LRRC57 ZNF556 MMS22L EFCAB11 TRIM59 MAPKAPK5 HYKK ZNF713 IDO2 ZNF793 MOCS3 TMEM116 SKA1 MORN3
KBTBD12 LINC02210 CCNB3P1 ZNF774 TMEM67 HINFP ZNF844 CPSF2 AFG2A ZNF197 CCDC163 RNF115 RP11-111M22.2 ZNF430 ZNF616 AP005901.1 ZCCHC4 CACNG8 C5AR2 QTRT2 CHEK1 FAAP24 EIF4E RAD9B MRPL42
TMEM236 MCF2L2 CENPL MITD1 TPM3P9 ZNF714 ZYG11A TVP23C ZNF829 LPAL2 MTPAP COL28A1 MPHOSPH9 ZNF268 SMG1P7 BNIP3P28 ALG11 RP11-480I12.9 ZNF738 ZNF549 NEFHP1 MRPL48 SEC22A ZBTB25 METTL6
LPO CD300LD XPNPEP3 ICE2 SIRT5 ZNF564 RP11-169L17.3 ZNF483 CFAP418 BMPR1A DPY19L2P2 RP11-617J18.1 OLA1P3 SMIM31 GVQW1 SENP5 KLRK1 DRAXIN KCTD19 KIAA1958 ETF1P2 KIF6 HELB TCEANC2 PSPN
ZFP14 ZNF8 DTD2 NOTO OR7D2 C2orf81 SGO2 CSPG4P12 LRMDA NMNAT1 CEP97 RP11-455G16.1 ZNF347 UBXN2A MTBP SCO1 AKAP5 PUS7L TRDMT1 OPA3 MTCO1P25 ELOC MTFMT ZNF396 ZNF669
SEC14L6 PPP5D1P MTRF1 PAAF1 L2HGDH ASPA RSPH10B ATP1A4 IZUMO1 SPC25 RAB44 ZNF519 CCDC122 GALR1 ZNF675 SLC16A10 RP11-74M13.4 TOGARAM2 FBXW10 TBCCD1 PCDHB13 CCDC125 ZNF445 GK5 ZNF490
CCP110 MAP3K15 MIR9-1HG SLC25A33 AP4S1 ZNF630 XKR9 CYB5R5 XRCC2 TOR1AIP2 UEVLD ASB18 CHST12 RPAIN TCF23 MAP3K13 RP11-307A17.2 MRPS33 AC156455.2 FANCB CEP78 SEH1L RP11-570L14.1 CCDC32 CCDC127
RAB33B IFT22 FBXO48 ZNF19 ATCAY LRRC36 ZRANB3 MYO16 MOGAT3 ZNF250 DHODH SPRYD4 AC007040.11 H2BC26 AGBL1 FSD2 SLC7A14 SNX18P3 RP11-313J2.1 NPAP1 MS4A10 CACNB4 RNF125 TMEM52B KLRD1
LYRM7 SLC4A5 CNR2 DTWD2 C4orf36 NDST3 FAM153B ERN2 CDH7 KHDC1 SLC36A2 EXOSC6 CNKSR3 ZNF716 LRP2BP CTD-2521M24.4 AGO3 EYS WDR31 RP5-1000K24.2 ZNF329 PTGR2 DDX50P1 CENPK CMSS1
ZNF583 ONECUT3 TMEM68 AICDA ZNF665 POU6F2 CHRNA7 XKR4 ZNF546 C2orf92 NOL9 GPR82 UQCRHL PRND NPFFR1 CYB5R4 INTS6 NIM1K AC136289.1 CTD-2245F17.3 ZNF286B TMEM169 ACOT11 ZNF493 ZNF225
